# rhombomere 6

Organism: Danio rerio
Source: Alliance of Genome Resources curated wild-type expression
Aspect: zebrafish anatomy

Hindbrain segment or neuromere posterior to rhombomere 5.

Genes expressed here (103):
- ackr3a (atypical chemokine receptor 3a): (Segmentation:14-19 somites, RNA in situ) PMID:31156639; (Segmentation:20-25 somites, RNA in situ) PMID:31156639; 1 more
- ackr3b (atypical chemokine receptor 3b): (Segmentation:10-13 somites, RNA in situ) PMID:23382464
- appb (amyloid beta precursor protein b): (Segmentation:20-25 somites, RNA in situ) PMID:26994945; (Pharyngula:Prim-5, RNA in situ) PMID:26994945; 2 more
- ascl1b (achaete-scute family bHLH transcription factor 1b): (Segmentation:20-25 somites, RNA in situ) PMID:7813774
- btg2 (BTG anti-proliferation factor 2): (Pharyngula:Prim-5, RNA in situ); (Segmentation:20-25 somites, RNA in situ); 2 more
- ca2 (carbonic anhydrase 2): (Segmentation:20-25 somites, RNA in situ) PMID:17651720
- cacnb3a (calcium voltage-gated channel auxiliary subunit beta 3a): (Hatching:Long-pec, RNA in situ) PMID:19035348
- chrna4b (cholinergic receptor, nicotinic, alpha 4b): (Pharyngula:Prim-5, RNA in situ) PMID:19301390
- cntn2 (contactin 2): (Pharyngula:Prim-5, RNA in situ) PMID:15829519
- col15a1b (collagen, type XV, alpha 1b): (Segmentation:14-19 somites, RNA in situ) PMID:29945667
- crabp1b (cellular retinoic acid binding protein 1b): (Pharyngula:Prim-5, RNA in situ) PMID:16008556
- crabp2a (cellular retinoic acid binding protein 2, a): (Pharyngula:Prim-5, RNA in situ) PMID:15661643; (Segmentation:14-19 somites, RNA in situ) PMID:15661643; 1 more
- crip2 (cysteine rich protein 2): (Segmentation:10-13 somites, RNA in situ) PMID:18292601
- cxcl12a (C-X-C motif chemokine ligand 12a): (Pharyngula:Prim-5, RNA in situ) PMID:22275004; (Segmentation:14-19 somites, RNA in situ) PMID:22275004
- cxcr4b (C-X-C motif chemokine receptor 4b): (Pharyngula:Prim-5, RNA in situ) PMID:15659553
- cyp26b1 (cytochrome P450 family 26 subfamily B member 1): (Pharyngula:Prim-5, RNA in situ) PMID:15661642; (Pharyngula:Prim-25, RNA in situ) PMID:17616924; 4 more
- cyp26c1 (cytochrome P450 family 26 subfamily C member 1): (Segmentation:10-13 somites, RNA in situ) PMID:15979416; (Segmentation:10-13 somites, RNA in situ) PMID:31312422; 6 more
- dab1a (DAB adaptor protein 1a): (Pharyngula:Prim-5, RNA in situ) PMID:22364494
- dact3b (dishevelled binding antagonist of beta catenin 3b): (Pharyngula:Prim-25, RNA in situ) PMID:25266145; (Hatching:Long-pec, RNA in situ) PMID:25266145; 1 more
- dbx1a (developing brain homeobox 1a): (Segmentation:10-13 somites, RNA in situ) PMID:7907015
- dlx2a (distal-less homeobox 2a): (Segmentation:26+ somites, RNA in situ) PMID:29496480
- drd1b (dopamine receptor D1b): (Larval:Day 5, RNA in situ) PMID:17393486
- drd2a (dopamine receptor D2a): (Pharyngula:Prim-25, RNA in situ) PMID:15188433
- drd2l (dopamine receptor D2 like): (Pharyngula:Prim-5, RNA in situ) PMID:15188433
- dtnba (dystrobrevin, beta a): (Segmentation:10-13 somites, RNA in situ) PMID:18042440
- efnb3b (ephrin B3b): (Pharyngula:Prim-5, RNA in situ) PMID:21533047; (Pharyngula:Prim-5, RNA in situ) PMID:23466355
- egfl6 (EGF like domain multiple 6): (Pharyngula:Prim-15, RNA in situ); (Pharyngula:Prim-25, RNA in situ); 4 more
- epha7 (eph receptor A7): (Segmentation:20-25 somites, RNA in situ) PMID:8806819; (Pharyngula:Prim-5, RNA in situ) PMID:8806819
- ephb4a (eph receptor B4a): (Hatching:Long-pec, RNA in situ) PMID:17507550; (Pharyngula:Prim-5, RNA in situ) PMID:17507550
- esrra (estrogen related receptor alpha): (Pharyngula:Prim-25, RNA in situ) PMID:15876195
- esrrb (estrogen related receptor beta): (Pharyngula:Prim-5, RNA in situ) PMID:15876195; (Pharyngula:Prim-25, RNA in situ) PMID:15876195
- esrrga (estrogen related receptor gamma a): (Pharyngula:Prim-25, RNA in situ) PMID:15876195; (Pharyngula:Prim-5, RNA in situ) PMID:15876195
- ext1a (exostosin glycosyltransferase 1a): (Segmentation:14-19 somites, RNA in situ) PMID:15614771
- foxb1a (forkhead box B1a): (Segmentation:14-19 somites, RNA in situ) PMID:9012518; (Segmentation:26+ somites, RNA in situ) PMID:29496480
- fstl1b (follistatin like 1b): (Segmentation:14-19 somites, RNA in situ) PMID:16890217
- gap43 (growth associated protein 43): (Pharyngula:Prim-5, RNA in situ) PMID:9012518
- gas6 (growth arrest specific 6): (Segmentation:14-19 somites, RNA in situ) PMID:29945667
- gbx1 (gastrulation brain homeobox 1): (Segmentation:20-25 somites, RNA in situ) PMID:29289755; (Pharyngula:Prim-5, RNA in situ) PMID:29289755; 3 more
- gli2a (GLI family zinc finger 2a): (Segmentation:10-13 somites, RNA in situ) PMID:15890329
- gli2b (GLI family zinc finger 2b): (Pharyngula:Prim-25, RNA in situ) PMID:15614761
- greb1l (GREB1 like retinoic acid receptor coactivator): (Segmentation:10-13 somites, RNA in situ) PMID:21787765
- hnf1ba (HNF1 homeobox Ba): (Segmentation:10-13 somites, RNA in situ) PMID:17998248
- hoxa3a (homeobox A3a): (Pharyngula:Prim-5, RNA in situ) PMID:29945667; (Segmentation:26+ somites, RNA in situ) PMID:15054858; 5 more
- hoxb3a (homeobox B3a): (Larval:Day 4, RNA in situ) PMID:16860306; (Segmentation:14-19 somites, RNA in situ) PMID:15054858; 16 more
- hoxb4a (homeobox B4a): (Pharyngula:Prim-5, RNA in situ) PMID:22210625
- hoxd3a (homeobox D3a): (Segmentation:10-13 somites, RNA in situ) PMID:9425135; (Pharyngula:Prim-15, RNA in situ) PMID:9425135; 1 more
- id2a (inhibitor of DNA binding 2a): (Segmentation:14-19 somites, RNA in situ) PMID:16252281
- irx3b (iroquois homeobox 3b): (Segmentation:14-19 somites, RNA in situ) PMID:16217788
- irx4a (iroquois homeobox 4a): (Segmentation:20-25 somites, RNA in situ) PMID:16217788
- irx4b (iroquois homeobox 4b): (Segmentation:20-25 somites, RNA in situ) PMID:16217788
- isl1a (ISL LIM homeobox 1a): (Segmentation:20-25 somites, RNA in situ) PMID:11493564; (Hatching:Long-pec, RNA in situ) PMID:17716875
- jag1a (jagged canonical Notch ligand 1a): (Pharyngula:Prim-5, RNA in situ) PMID:15830385; (Hatching:Long-pec, RNA in situ) PMID:15830385
- lhx3 (LIM homeobox 3): (Pharyngula:Prim-5, immunohistochemistry) PMID:9441677
- lrp8 (low density lipoprotein receptor-related protein 8, apolipoprotein e receptor): (Pharyngula:Prim-5, RNA in situ) PMID:22364494
- mafba (MAF bZIP transcription factor Ba): (Pharyngula:Prim-5, RNA in situ) PMID:15970334; (Pharyngula:Prim-5, RNA in situ) PMID:11688558; 28 more
- meis1b (Meis homeobox 1 b): (Segmentation:10-13 somites, RNA in situ) PMID:11684652
- meis2a (Meis homeobox 2a): (Segmentation:10-13 somites, RNA in situ) PMID:11684652
- mir10a (microRNA 10a): (Larval:Protruding-mouth, RNA in situ) PMID:18167555
- mir10c (microRNA 10c): (Larval:Protruding-mouth, RT-PCR) PMID:18167555
- mnx1 (motor neuron and pancreas homeobox 1): (Hatching:Long-pec, RNA in situ) PMID:15063174; (Hatching:Long-pec, RNA in situ) PMID:21360790; 1 more
- mnx2a (motor neuron and pancreas homeobox 2a): (Pharyngula:Prim-25, RNA in situ) PMID:15063174
- myo1b (myosin IB): (Pharyngula:Prim-25, RNA in situ) PMID:18078791
- ncam1b (neural cell adhesion molecule 1b): (Segmentation:20-25 somites, RNA in situ) PMID:11461158
- nhsl1a (NHS-like 1a): (Pharyngula:Prim-5, RNA in situ) PMID:21693519; (Segmentation:10-13 somites, RNA in situ) PMID:21693519
- nlgn2a (neuroligin 2a): (Pharyngula:Prim-5, RNA in situ) PMID:20063411
- nlgn2b (neuroligin 2b): (Pharyngula:Prim-5, RNA in situ) PMID:20063411
- nlgn3a (neuroligin 3a): (Pharyngula:Prim-5, RNA in situ) PMID:20063411
- nlgn3b (neuroligin 3b): (Pharyngula:Prim-5, RNA in situ) PMID:20063411
- nlgn4xb (neuroligin 4 X-linked b): (Pharyngula:Prim-5, RNA in situ) PMID:20063411
- nr2f1a (nuclear receptor subfamily 2, group F, member 1a): (Segmentation:14-19 somites, RNA in situ) PMID:22836912
- nr2f1b (nuclear receptor subfamily 2, group F, member 1b): (Pharyngula:Prim-5, RNA in situ) PMID:22836912; (Segmentation:14-19 somites, RNA in situ) PMID:22836912
- nr2f2 (nuclear receptor subfamily 2, group F, member 2): (Segmentation:14-19 somites, RNA in situ) PMID:29945667; (Segmentation:10-13 somites, RNA in situ) PMID:22836912
- olig2 (oligodendrocyte lineage transcription factor 2): (Hatching:Long-pec, RNA in situ) PMID:18996920; (Pharyngula:Prim-25, RNA in situ) PMID:19244509; 5 more
- pax6a (paired box 6a): (Pharyngula:Prim-5, immunohistochemistry) PMID:8575301
- pax8 (paired box 8): (Segmentation:20-25 somites, RNA in situ) PMID:9671580
- pcp4a (Purkinje cell protein 4a): (Segmentation:26+ somites, RNA in situ) PMID:16506201
- prdm13 (PR domain containing 13): (Pharyngula:Prim-5, RNA in situ) PMID:35390279
- prdm1a (PR domain containing 1a, with ZNF domain): (Segmentation:14-19 somites, RNA in situ) PMID:40531881
- prickle1b (prickle homolog 1b): (Segmentation:20-25 somites, RNA in situ) PMID:17651720
- prox2 (prospero homeobox 2): (Segmentation:20-25 somites, RNA in situ) PMID:19035352
- ptp4a1 (protein tyrosine phosphatase 4A1): (Pharyngula:Prim-5, RNA in situ) PMID:23641863
- rarab (retinoic acid receptor, alpha b): (Segmentation:10-13 somites, RNA in situ) PMID:17195188; (Segmentation:14-19 somites, RNA in situ) PMID:17195188
- reln (reelin): (Pharyngula:Prim-5, RNA in situ) PMID:22364494
- rfng (RFNG O-fucosylpeptide 3-beta-N-acetylglucosaminyltransferase): (Segmentation:20-25 somites, RNA in situ) PMID:31502954
- ryr2a (ryanodine receptor 2a (cardiac)): (Hatching:Long-pec, RNA in situ) PMID:22168922
- sb:cb11 (sb:cb11): (Segmentation:14-19 somites, RNA in situ)
- sb:cb190 (sb:cb190): (Segmentation:14-19 somites, RNA in situ)
- sb:cb81 (sb:cb81): (Segmentation:14-19 somites, RNA in situ)
- sema4e (semaphorin 4e): (Pharyngula:Prim-5, RNA in situ) PMID:9867349
- slc6a5 (solute carrier family 6 member 5): (Pharyngula:Prim-5, RNA in situ) PMID:24318965; (Segmentation:20-25 somites, RNA in situ) PMID:24318965
- sox10 (SRY-box transcription factor 10): (Hatching:Long-pec, RNA in situ) PMID:18996920
- sox9b (SRY-box transcription factor 9b): (Pharyngula:Prim-5, RNA in situ) PMID:15689370
- sp8a (sp8 transcription factor a): (Pharyngula:Prim-5, RNA in situ)
- sulf2a (sulfatase 2a): (Pharyngula:Prim-5, RNA in situ) PMID:20981828
- tenm4 (teneurin transmembrane protein 4): (Segmentation:10-13 somites, RNA in situ) PMID:10495292
- trpc3 (transient receptor potential cation channel, subfamily C, member 3): (Pharyngula:Prim-5, RNA in situ) PMID:24038627
- tshz2 (teashirt zinc finger homeobox 2): (Pharyngula:Prim-5, RNA in situ) PMID:20108322
- tshz3a (teashirt zinc finger homeobox 3a): (Segmentation:20-25 somites, RNA in situ) PMID:21714061
- tshz3b (teashirt zinc finger homeobox 3b): (Segmentation:20-25 somites, RNA in situ) PMID:21714061
- ucn1 (urocortin 1): (Larval:Protruding-mouth, RNA in situ) PMID:20533356
- vldlr (very low density lipoprotein receptor): (Pharyngula:Prim-5, RNA in situ) PMID:22364494
- wwtr1 (WW domain containing transcription regulator 1): (Segmentation:14-19 somites, immunohistochemistry) PMID:31502954
- ywhag1 (3-monooxygenase/tryptophan 5-monooxygenase activation protein, gamma polypeptide 1): (Pharyngula:Prim-15, RNA in situ); (Pharyngula:Prim-25, RNA in situ)

Further genes annotated to more specific terms (12):
rap1b, rfx2, pax2a, kcna1a, sb:cb101, fgf8a, sost, sema3aa, trpc5a, atoh1a, trpc7b, wnt1

Identifier: ZFA:0000069
Synonyms: r6
Parent terms: is a rhombomere
Child terms with annotated genes: roof plate rhombomere 6 (1); floor plate rhombomere 6 (4); lower rhombic lip (2); MiD3cl (1); MiD3cm (6)
